PPP2R3B (Homo sapiens): relations recorded in curated interaction databases

PPP2R3B interacts with AGO2 (BioGRID) [PMID 32159247]; BCAR1 (HPRD) [PMID 11593413]; CCDC9 (BioGRID) [PMID 33961781]; CDC25C (BioGRID) [PMID 28675297]; CDC6 (BioGRID/HPRD) [PMID 10629059]; DDX39A (BioGRID) [PMID 32393512]; DUSP12 (IntAct/BioGRID) [PMID 21516116, 25416956]; FAM13A (IntAct/BioGRID) [PMID 32203420]; GPR156 (IntAct/BioGRID) [PMID 28514442, 33961781]; GTSE1 (IntAct/BioGRID) [PMID 26496610]; HGS (IntAct/BioGRID) [PMID 32296183]; HNRNPL (BioGRID) [PMID 28611215]; INAVA (IntAct/BioGRID) [PMID 28514442, 33961781]; INHA (BioGRID) [PMID 33961781]; KRBA1 (IntAct/BioGRID) [PMID 28514442, 33961781]; MAST1 (IntAct/BioGRID) [PMID 32707033]; MYC (IntAct) [PMID 21150319]; NAA10 (IntAct/BioGRID) [PMID 32296183]; NOD2 (BioGRID) [PMID 27812135]; NOX1 (IntAct/BioGRID) [PMID 28514442, 33961781]; PPP2CA (IntAct/BioGRID) [PMID 10629059, 18782753, 27880917, 35271311]; PPP2CB (IntAct/BioGRID) [PMID 26186194, 26496610, 27880917, 28514442, 33961781]; PPP2R1A (IntAct/BioGRID/HPRD) [PMID 10629059, 12370081, 18782753, 26496610, 28330616, 33961781]; PPP2R1B (BioGRID) [PMID 12370081]; RNF10 (BioGRID) [PMID 33961781].
PPP2R3B interacts with SHANK3 (IntAct/BioGRID) [PMID 21653829]; SQSTM1 (BioGRID) [PMID 34079125]; SRC (HPRD) [PMID 11593413]; TAFA3 (IntAct/BioGRID) [PMID 28514442]; TBCCD1 (IntAct/BioGRID) [PMID 28514442, 33961781]; TFPT (BioGRID) [PMID 33961781]; TMEM14B (IntAct/BioGRID) [PMID 21516116]; ZNF414 (IntAct/BioGRID) [PMID 28514442, 33961781].
PPP2R3B is in a complex with PPP2R1A (CORUM) [PMID 25007185].